GO term: somatic recombination of immunoglobulin gene segments
Species: Homo sapiens
Database: Gene Ontology annotations
Description: The process in which immunoglobulin genes are formed through recombination of the germline genetic elements, as known as immunoglobulin gene segments, within a single locus.
Identifier: GO:0016447
Synonyms: somatic recombination of antibody gene segments
Parent terms: is a somatic diversification of immune receptors via germline recombination within a single locus; is a somatic diversification of immunoglobulins
Child terms with annotated genes: somatic recombination of immunoglobulin genes involved in immune response (15); immunoglobulin V(D)J recombination (10)
Aspect: biological process
Evidence codes: IBA biological aspect of ancestor; ISS sequence or structural similarity

Genes annotated directly (3):
- MSH6 (mutS homolog 6): involved in, ISS
- MSH2 (mutS homolog 2): involved in, ISS
- MSH3 (mutS homolog 3): involved in, IBA

Further genes annotated to more specific terms (22):
NCAPH EXOSC6 EXOSC3 HSPD1 RNF168 PCYT1A SMC2 CCR6 NBN NFKBIZ TCF3 CD40LG XRCC4 SANBR BATF NHEJ1 RNF8 CYREN YY1 SMC4 PRKDC LIG4
